# PMC5331729 F2

Organism: Homo sapiens
Source: Enrichr library PFOCR Pathways 2023
Set type: genes read from a pathway figure of a published paper
Resource: https://pfocr.wikipathways.org/

Genes (14):
CTCF E2F1 CDK4 JAK2 CDK2 SETD2 IL6 POLL IL18 SKP2 TERT TCF7 PTEN PCNA

Study: PMC5331729
